Compound: Kinome_570
Species: Homo sapiens
Database: DSigDB
Evidence: kinase inhibitor profiling, Roche panel

Targets (3):
- FLT1 (fms related receptor tyrosine kinase 1): Ki 3.16228 nM
- FLT3 (fms related receptor tyrosine kinase 3): Ki 7.94328 nM
- CSF1R (colony stimulating factor 1 receptor): Ki 3.16228 nM
